# PMC1869627__F2

Organism: Homo sapiens
Source: Harmonizome dataset PFOCR Pathway Figure Associations 2024
Set type: pathway
Association: protein-pathway associations extracted from figures in published literature
Measurement: association by literature curation

Pathway diagram developed using the Ingenuity Pathways Analysis and Knowledge Base in which all genes changed by more than 1.5 fold were queried (Pathway Figure Optical Character Recognition, )

Genes (17):
ADAMTS3, AHNAK, CAPN2, CAPN3, CAST, CRYAB, FGF1, GFAP, MSN, NR4A2, PPFIA1, RDX, S100A6, S100A8, S100B, TNC, TTN

Study: PMC1869627
Link: https://pfocr.wikipathways.org/figures/PMC1869627__F2.html
